# Myeloid Cell Activation Involved in Immune Response (GO:0002275)

Organism: Homo sapiens
Source: Enrichr library GO Biological Process 2026
Set type: genes annotated to a Gene Ontology biological process
Resource: http://www.geneontology.org/

Genes (17):
PYCARD SBNO2 SYK IFNG LBP SLAMF1 TYROBP PLCG2 DNASE1 KARS1 DOCK2 DYSF DNASE1L3 NMI ENPP3 LILRA2 IFI35
